Organism: Sus scrofa
Source: Gene Ontology annotations
Aspect: molecular function
Evidence codes: IEA electronic annotation

Genes annotated directly: enables, IEA (4):
- GJB2 (gap junction protein beta 2)
- GJB6 (gap junction protein beta 6)
- GJA1 (gap junction protein alpha 1)
- GJC2 (gap junction protein gamma 2)

Further genes annotated to more specific terms (2):
GJA5, GJC1

GO term: gap junction channel activity involved in cell communication by electrical coupling
Any gap junction channel activity that is involved in cell communication by electrical coupling.
Identifier: GO:1903763
Synonyms: innexin channel activity involved in cell communication by electrical coupling
Parent terms: is a gap junction channel activity
Child terms with annotated genes: gap junction channel activity involved in cardiac conduction electrical coupling (2)
